microRNA set: glomerular endothelium fenestra (GO:0036053)
Species: Homo sapiens
Database: miEAA, GO Annotations indirect mature

microRNAs (5):
hsa-miR-106b-5p, hsa-miR-125a-5p, hsa-miR-24-3p, hsa-miR-377-3p, hsa-miR-9-5p
